Methylenediphosphonic acid
Homo sapiens, DSigDB

Evidence: approved drug, PubChem bioassay activity

Targets (3):
- BAZ2B (bromodomain adjacent to zinc finger domain 2B): Potency 50.1187 uM
- PPP1CA (protein phosphatase 1 catalytic subunit alpha)
- PTBP1 (polypyrimidine tract binding protein 1)
